Organism: Rattus norvegicus
Source: TransmiR v3, ChIP-seq

Level 1: binding at a predicted promoter (2):
rno-mir-3084a-2 rno-mir-3084a-4

Transcription factor: Cep192 (centrosomal protein 192)
